# Trichocyst

Organism: Homo sapiens
Source: Enrichr library Jensen COMPARTMENTS
Set type: proteins located in a subcellular compartment
Resource: http://compartments.jensenlab.org/

Genes (26):
5S ANXA2 CALM1 CALM2 CALM3 CD226 CHGA DDX41 ELAPOR1 ENTPD2 HCCS IRF6 ITPR3 MGAM MINK1 NT5M PHF12 RAN RCC1 REM1 SCG2 SERPINA4 SERPINB5 SERPINB6 SNRPA
TMX1
